# anterograde axonal transport

Organism: Homo sapiens
Source: Harmonizome dataset GO Biological Process Annotations 2023
Set type: biological process
Association: gene-biological process associations from curated gene annotations
Measurement: association by literature curation

The directed movement of organelles or molecules along microtubules from the cell body toward the cell periphery in nerve cell axons. (Gene Ontology, GO_0008089)

Genes (40):
- AP3B1 (adaptor related protein complex 3 subunit beta 1)
- AP3B2 (adaptor related protein complex 3 subunit beta 2)
- AP3D1 (adaptor related protein complex 3 subunit delta 1)
- AP3M1 (adaptor related protein complex 3 subunit mu 1)
- AP3M2 (adaptor related protein complex 3 subunit mu 2)
- AP3S1 (adaptor related protein complex 3 subunit sigma 1)
- AP3S2 (adaptor related protein complex 3 subunit sigma 2)
- APEX1 (apurinic/apyrimidinic endodeoxyribonuclease 1)
- ARL8A (ARF like GTPase 8A)
- ARL8B (ARF like GTPase 8B)
- BLOC1S1 (biogenesis of lysosomal organelles complex 1 subunit 1)
- BLOC1S2 (biogenesis of lysosomal organelles complex 1 subunit 2)
- BLOC1S3 (biogenesis of lysosomal organelles complex 1 subunit 3)
- BLOC1S4 (biogenesis of lysosomal organelles complex 1 subunit 4)
- BLOC1S5 (biogenesis of lysosomal organelles complex 1 subunit 5)
- BLOC1S6 (biogenesis of lysosomal organelles complex 1 subunit 6)
- DLG2 (discs large MAGUK scaffold protein 2)
- DTNBP1 (dystrobrevin binding protein 1)
- HSPB1 (heat shock protein family B (small) member 1)
- KIF1A (kinesin family member 1A)
- KIF1B (kinesin family member 1B)
- KIF1C (kinesin family member 1C)
- KIF3A (kinesin family member 3A)
- KIF3B (kinesin family member 3B)
- KIF4A (kinesin family member 4A)
- KIF5A (kinesin family member 5A)
- KIF5B (kinesin family member 5B)
- KIF5C (kinesin family member 5C)
- MAP1A (microtubule associated protein 1A)
- MAPK8IP3 (mitogen-activated protein kinase 8 interacting protein 3)
- MGARP (mitochondria localized glutamic acid rich protein)
- NEFL (neurofilament light chain)
- RAB21 (RAB21, member RAS oncogene family)
- RAB27B (RAB27B, member RAS oncogene family)
- SNAPIN (SNAP associated protein)
- SOD1 (superoxide dismutase 1)
- SPAST (spastin)
- TRAK1 (trafficking kinesin protein 1)
- TRAK2 (trafficking kinesin protein 2)
- TRIM46 (tripartite motif containing 46)

Link: http://amigo.geneontology.org/amigo/term/GO_0008089
